Organism: Homo sapiens
Source: ChEA3 tissue library, innate immunity
Content: genes co-expressed with the factor in samples of this tissue

Co-expressed genes (300):
ACSF2, AC004381.8, ERCC5, ACBD4, TTC21A, SETP10, OAZ3, ACSM3, PPT2, AL132640.1, AL353662.1, C4BPA, STX16-NPEPL1, AP4M1, ACSM1, TRIM61, TENT5C, ZBTB24, CTA-313A17.2, CEACAM5, XXBAC-B33L19.15, MTND5P9, AC245100.1, AC233755.2, LIPE,
RPL39P36, NRIP2, RBM11, PSMC1P5, CRYBA1, RPL23AP75, ZNF626, FBXO7, RP11-159F24.2, ADH1C, RP11-241F15.1, ZNF408, ZDHHC23, IGKV3-11, RP11-395P16.1, AL355480.1, CTD-3018O17.5, PABPC1P8, CEACAMP3, SUGP1, RP13-1056D16.2, RP11-10F11.3, RP11-1217F2.22, PABPC1P9, OR4C9P,
PLIN1, OR1E1, AC093166.2, PSMD10P1, DSG1, CTD-2350C19.5, PABPC1P13, PABPC1P12, PABPC1P6, CTC-352P4.1, RP11-156G14.6, UBTFL5, IGHV3-20, FAM27D1, AC002310.10, FAM218A, CNGA1, COA1, CTD-2611O12.6, RP11-201O14.1, OFCC1, UBTFL1, RP11-314N13.10, C12orf42, CFL1P5,
RP11-93I21.2, RNPS1P1, LRRC37A11P, ZMYM1, RP11-737O24.3, GEMIN8, MTND5P19, ZNF726, BCO1, RBM15, PELI3, RP11-648O15.1, RP11-161H23.8, EEF1DP1, RPS3AP44, FGD3, RPUSD4, GS1-124K5.2, CCDC32, IGKV3D-11, RP11-822E23.6, PCNAP3, RP11-674I16.2, HSPE1P27, BORCS6,
TBC1D29P, FDPSP8, GLRA1, ZNF136, CDAN1, ACTL11P, NRAP, BBIP1, CFAP100, NUDT16L1, ARL9, LLNLR-285B5.1, EVA1C, PGBD1, HLA-DPB1, DYDC1, ARHGAP42P5, GLYATL1P2, LDHAL6A, KB-1027C11.4, IGKJ4, GRAPL, RPL9P3, ZSCAN12, ZNF599,
IGKJ3, FMC1, HEXD, RMDN1, RP1, IGKJ5, CTD-2616J11.11, CD160, LRRC10, CLDND2, RP11-468E2.4, HMGB1P3, RP11-61D1.3, ACYP2, DIPK2B, DMRT1, TLL2, PABPC1L2A, FLYWCH1, RP11-371E8.4, RP11-9J18.1, ELF3, RPSAP76, CIAO3, TFAP2E,
AC009961.5, CRIPTO, IGHEP2, CAPS, ABHD14A, DUX4L45, RP11-163E9.1, AC241377.1, CTD-2006C1.13, RNF113A, GTF2H2C_2, RP13-130D24.1, RP11-15B24.5, DDX6P2, C8orf44, AC009060.2, ADAMTS6, RPP40, KASH5, IGHV3-43, SPATA31C1, ELK4, RP11-16E23.4, FER1L5, CTC1,
AC011330.5, PLA2G4D, SMIM10, CRYZL1, ANKRD44, PEX11G, STX8, GALNT15, ZNF18, C2orf15, RIPPLY3, FBXW4, CABP4, A1BG, ANAPC16, GSTZ1, TMEM167B, ZNF439, CCDC83, HMGB1P39, ICA1L, NAPSA, ZBTB3, MARK2P4, SUCLG2P4,
CEACAM21, SMIM20, KCNA7, TMSB10, IFT25, SMDT1, TBC1D26, S1PR1, ZFAND2B, PYURF, RP11-278C7.1, IHO1, ACAA1, CEP104, ANKAR, ZNF566, FAM9B, GALNTL5, HLA-DRB1, RPL23AP7, OR7A17, PYGM, HEATR4, HLA-DQB1, ALG1L1P,
DUX4L31, ZNF33B, GLYATL1, FRMD1, RP11-147I3.1, DNAJC17, STIM1, SPATA2L, SCNN1A, RP11-646I6.3, NSUN5P2, CACNA1I, KLF8, RP11-444E17.6, RABEP2, HSD11B1L, RNLS, VSX1, EGFL8, VPS28, PIGL, VPS4B, MRPS25, MTND5P35, PCBD2,
RP11-74M13.4, ENPP7P8, RP11-452D2.2, MYLK4, C10orf143, AC241585.1, PXMP2, ZSWIM7, CES4A, ZNF862, XPA, HLA-DMA, TMEM134, CNPPD1, RPP25L, UQCC3, MTCO3P21, LAMTOR2, MYPN, FHIP2B, FAM86C1P, SLC5A5, SLC22A10, FKBP9P1, GEMIN7,
ABCB1, HSCB, DOK1, XXBAC-BCX105D18.9, CTD-2207O23.12, SYAP1, RBIS, SLC68A1, DERA, CDK5RAP1, CIB1, CHRNE, ATG10, GPX4, IGFLR1, EGLN2, DNAJC4, NOX4, ZFYVE19, AAMDC, PIGP, LINC00680, RP11-34P1.1, EMC3, AL592183.1

Transcription factor: ZNF846 (zinc finger protein 846)
